Relations of Homo sapiens HNRNPLL in curated interaction databases, through Pathway Commons

HNRNPLL interacts with ADAMTSL4 (BioGRID) [PMID 26871637]; ANGEL2 (IntAct/BioGRID) [PMID 28514442]; ANKRD39 (BioGRID) [PMID 33961781]; ANOS1 (BioGRID) [PMID 33961781]; APBA1 (BioGRID) [PMID 33961781]; APEX1 (BioGRID) [PMID 28986522]; ARL2BP (BioGRID) [PMID 33961781]; ATXN1 (IntAct/BioGRID) [PMID 23275563, 32814053]; BANP (BioGRID) [PMID 26871637]; BARD1 (BioGRID) [PMID 22990118]; BCAS2 (BioGRID) [PMID 34133714]; BHLHE40 (BioGRID) [PMID 26871637]; BOLL (IntAct/BioGRID) [PMID 25416956, 31515488]; BRD4 (BioGRID) [PMID 32416067]; C1orf35 (BioGRID) [PMID 33961781]; CALCOCO2 (BioGRID) [PMID 26871637]; CALM1 (BioGRID) [PMID 33961781]; CALM2 (BioGRID) [PMID 33961781]; CALM3 (BioGRID) [PMID 33961781]; CCAR2 (BioGRID) [PMID 33961781]; CCDC85A (BioGRID) [PMID 33961781]; CCNB1 (BioGRID) [PMID 26344197]; CCNB2 (BioGRID) [PMID 26344197]; CD6 (BioGRID) [PMID 33961781]; CDC5L (BioGRID) [PMID 20467437].
HNRNPLL interacts with CEP170 (IntAct) [PMID 35709258]; CIT (BioGRID) [PMID 31586073]; CLPP (BioGRID) [PMID 32628020]; CNOT3 (BioGRID) [PMID 22939629]; DAB1 (IntAct/BioGRID) [PMID 25416956]; DDRGK1 (BioGRID) [PMID 32807901]; DDX39A (BioGRID) [PMID 26871637]; DDX39B (BIND/IntAct/BioGRID/HPRD) [PMID 14667819, 26871637]; DENND2D (BioGRID) [PMID 34133714]; DGKZ (BioGRID) [PMID 33961781]; DNM2 (IntAct) [PMID 32814053]; DUSP1 (IntAct/BioGRID) [PMID 31980649]; DUSP14 (BioGRID) [PMID 28675297]; EFHC2 (BioGRID) [PMID 26871637]; EIF1AD (BioGRID) [PMID 33961781]; EIF4ENIF1 (BioGRID) [PMID 34133714]; EPB41L5 (BioGRID) [PMID 33961781]; ESR1 (IntAct/BioGRID) [PMID 31527615]; ESR2 (BioGRID) [PMID 29509190]; ESRP2 (IntAct/BioGRID) [PMID 28514442, 33961781]; FAM9B (BioGRID) [PMID 26871637]; GDI1 (BioGRID) [PMID 35271311]; GOPC (BioGRID) [PMID 26871637]; GPSM3 (BioGRID) [PMID 33961781]; GSTM3 (IntAct/BioGRID) [PMID 26186194, 28514442, 33961781].
HNRNPLL interacts with H2AJ (BioGRID) [PMID 33961781]; HDAC3 (IntAct/BioGRID) [PMID 28514442, 33961781]; HDAC5 (BioGRID) [PMID 21081666]; HDGFL2 (BioGRID) [PMID 33961781]; HELZ (BioGRID) [PMID 33961781]; HEY1 (BioGRID) [PMID 27129302]; HNRNPK (IntAct/BioGRID) [PMID 25416956, 26871637, 29892012, 32296183, 34133714]; HNRNPL (BioGRID) [PMID 35271311]; HOMER3 (IntAct/BioGRID) [PMID 28514442, 33961781]; HOOK1 (BioGRID) [PMID 34133714]; IKZF3 (BioGRID) [PMID 26871637]; IL36RN (IntAct/BioGRID) [PMID 28514442]; INS (BioGRID) [PMID 32457219]; JMJD4 (IntAct/BioGRID) [PMID 28514442]; KHDRBS2 (BioGRID) [PMID 26871637]; KIAA1217 (BioGRID) [PMID 26344197]; KIF14 (BioGRID) [PMID 31586073]; KRT31 (BioGRID) [PMID 26871637]; KRT40 (BioGRID) [PMID 26871637]; KRTAP10-3 (BioGRID) [PMID 26871637]; LIMK2 (IntAct/BioGRID) [PMID 28514442, 33961781]; LIN28A (IntAct) [PMID 34816099]; MAGED1 (BioGRID) [PMID 26871637]; MBNL2 (IntAct/BioGRID) [PMID 28514442]; MCM9 (IntAct/BioGRID) [PMID 28514442, 33961781].
HNRNPLL interacts with MDFI (IntAct/BioGRID) [PMID 21516116, 25416956, 26871637]; MID2 (BioGRID) [PMID 26871637]; MINDY3 (IntAct/BioGRID) [PMID 26186194, 28514442, 33961781]; MINPP1 (IntAct/BioGRID) [PMID 28514442, 33961781]; MREG (BioGRID) [PMID 34133714]; MTPN (BioGRID) [PMID 33961781]; N4BP2L2 (IntAct/BioGRID) [PMID 28514442, 33961781]; NCOR1 (IntAct/BioGRID) [PMID 28514442, 33961781]; NSUN5 (IntAct/BioGRID) [PMID 28514442, 33961781]; NTRK1 (BioGRID) [PMID 25921289]; NUDT10 (BioGRID) [PMID 33961781]; PAF1 (IntAct/BioGRID) [PMID 28514442]; PAGE1 (BioGRID) [PMID 33961781]; PAXIP1 (BioGRID) [PMID 22990118]; PCBP1 (IntAct/BioGRID/HPRD) [PMID 16713569, 27684187]; PCBP3 (BioGRID) [PMID 34133714]; PDIA6 (IntAct/BioGRID) [PMID 26186194, 28514442, 33961781]; PHYHD1 (IntAct/BioGRID) [PMID 28514442, 33961781]; PJA1 (IntAct/BioGRID) [PMID 28514442, 33961781]; PLCD4 (BioGRID) [PMID 33961781]; PLEKHA4 (BioGRID) [PMID 31091453]; PNMA1 (BioGRID) [PMID 26871637]; POLR1F (BioGRID) [PMID 34133714]; PPHLN1 (IntAct/BioGRID) [PMID 28514442, 33961781]; PRKN (BioGRID) [PMID 35509820].
HNRNPLL interacts with PRPF6 (BioGRID) [PMID 34133714]; PSEN2 (IntAct) [PMID 32814053]; PSMA3 (BioGRID) [PMID 22079093]; PTBP1 (BioGRID) [PMID 34133714]; QKI (IntAct/BioGRID) [PMID 25416956, 28514442, 33961781, 34133714]; RAVER1 (IntAct/BioGRID) [PMID 28514442, 33961781]; RAVER2 (IntAct/BioGRID) [PMID 28514442]; RBM10 (BioGRID) [PMID 26871637]; RBM3 (BioGRID) [PMID 34133714]; RBPMS (IntAct/BioGRID) [PMID 25416956, 26871637, 34133714]; RCN1 (IntAct/BioGRID) [PMID 26186194, 28514442, 33961781]; RECQL4 (BioGRID) [PMID 29229926]; REL (BioGRID) [PMID 26871637]; RHOXF2 (IntAct/BioGRID) [PMID 25416956]; RNF181 (BioGRID) [PMID 33961781]; RNF40 (IntAct/BioGRID) [PMID 28514442, 33961781]; RPL26L1 (BioGRID) [PMID 33961781]; RPL28 (BioGRID) [PMID 33961781]; SAMD11 (IntAct/BioGRID) [PMID 28514442, 33961781]; SCYL3 (BioGRID) [PMID 33961781]; SETD2 (IntAct/BioGRID) [PMID 28514442, 33961781]; SKIL (BioGRID) [PMID 26871637]; SMN1 (IntAct) [PMID 32814053]; SMN2 (IntAct) [PMID 32814053]; SNCA (IntAct) [PMID 32814053].
HNRNPLL interacts with SNRNP70 (BioGRID) [PMID 29802200]; SNRPA (BioGRID) [PMID 34133714]; SNW1 (BioGRID) [PMID 20467437]; SOD1 (IntAct) [PMID 32814053]; SPANXN4 (BioGRID) [PMID 33961781]; SPRY2 (BioGRID) [PMID 26871637]; SRSF11 (BioGRID) [PMID 26871637, 34133714]; SSX2IP (BioGRID) [PMID 26871637]; STAU1 (BioGRID) [PMID 30948266]; SUMO2 (BioGRID) [PMID 32786267]; SURF6 (BioGRID) [PMID 33961781]; TADA2A (BioGRID) [PMID 26871637]; TASOR (IntAct/BioGRID) [PMID 28514442, 33961781]; TASOR2 (IntAct/BioGRID) [PMID 28514442, 33961781]; TBX3 (IntAct/BioGRID) [PMID 28514442, 33961781]; THAP1 (IntAct/BioGRID) [PMID 25416956, 26871637]; TLE5 (BioGRID) [PMID 26871637]; TMCC2 (IntAct/BioGRID) [PMID 26871637, 28514442, 33961781]; TRIM23 (BioGRID) [PMID 26871637, 35844135]; TRIM27 (BioGRID) [PMID 26871637]; TRIM28 (BioGRID) [PMID 29955894]; TRIM63 (IntAct) [PMID 31391242]; TRIM67 (BioGRID) [PMID 36215168]; UBE2I (BioGRID) [PMID 25416956, 34133714]; UBR5 (IntAct/BioGRID) [PMID 28514442].
HNRNPLL interacts with UCHL1 (IntAct) [PMID 32814053]; UFL1 (BioGRID) [PMID 32807901]; USP10 (BioGRID) [PMID 34133714]; VAC14 (BioGRID) [PMID 26871637]; VHL (BioGRID) [PMID 21942715]; WDR33 (IntAct/BioGRID) [PMID 28514442]; WDR76 (BioGRID) [PMID 31353912]; WEE2-AS1 (BioGRID) [PMID 36168628]; ZBTB48 (BioGRID) [PMID 33961781]; ZFHX4 (IntAct/BioGRID) [PMID 28514442, 33961781]; ZKSCAN8 (BioGRID) [PMID 33961781]; ZNF467 (BioGRID) [PMID 33961781]; ZRANB1 (BioGRID) [PMID 35944360].